Organism: Homo sapiens
Source: KEA3, The Kinase Library library
Content: substrates predicted from peptide-array kinase motifs

Predicted substrates (79):
ABRAXAS2, AKAP8, ANTXR1, APC, ARAP1, ARAP3, ARHGAP35, ARHGDIB, ARHGEF16, ARHGEF4, ARHGEF40, BAP1, BLNK, CAPN2, CD22, CD6, CDH2, CENPE, CFAP97, DBNL, DCTN2, DOK1, DPF2, DYNC1LI1, DYNC1LI2,
ERBB3, FCRL3, FCRL4, FHIT, FHOD1, GAPT, GBE1, GCSAM, GCSAML, GUCY1B1, HBS1L, HCLS1, IKZF3, INPPL1, IPO8, KIT, LAT, LAX1, LCP2, LRBA, LRP6, LSM14B, MCEMP1, PAG1, PARD3,
PIK3R2, PJA2, PRRC2A, PRRC2B, PRRG1, PSMC3, PTK2, PTK2B, PTPRB, RABL6, RBM6, SCARF1, SH2D2A, SKAP1, SKAP2, SLC12A4, SLC12A5, SLC4A1, SLITRK6, SNCB, STK4, THEMIS2, TIAM1, TOM1L1, TWF1,
VAV1, VAV2, YEATS2, ZNF598

Kinase: EPHA5 (EPH receptor A5)
